# SIX4 (SIX homeobox 4)

Organism: Homo sapiens
Source: ChEA3 tissue library, osteoblast
Content: genes co-expressed with the factor in samples of this tissue

Co-expressed genes (300):
GTF2I SIX1 MYLIP UBTD2 RBMS1 FAM8A1 FBXW2 COL21A1 DCAF10 SAV1 EPS15 CDK14 TUT4 ZNF354C KLHDC2 PCMTD2 ZNF181 SMAD4 UBXN7 RCBTB2 TRAM1 TP53INP1 ZNF615 CAPN7 OMD
SNRK MEGF9 CEP68 ARHGAP5 PGAP1 DPY19L4 ELF2 TOR1AIP1 C6orf89 RNF150 KCTD3 PPM1A SP1 YY1 MYLK4 ZFTA CLDN18 ZNF436 SLC38A2 ZNF664 TMEM248 IFT80 ZKSCAN8 DDX17 PCDHGB7
PCDHGA10 ZNF197 NAPEPLD ZNF704 ZNF655 PLEKHA1 FBN1 BIVM DAPK1 FAT4 RNF103 CATSPERE LRIG3 PLCE1 CDC42BPA ELK4 ZMAT3 CYBRD1 SALL4P7 GABPA TMEM106B MID1 TRIM4 ULK2 PRKAR1A
MDGA1 TCF12 PLPP3 RSPO2 SLC2A12 AHCYL2 SETBP1 AMZ2P1 CARF WDR11 ZNF521 WASL TRAPPC11 TMEM184C TJP1 ZBTB10 PDE5A OSBPL1A ZBTB1 SIKE1 MBTD1 CROT PROSER2 ZNF84 GPR78
TBC1D5 RCOR3 ZNF510 KAZALD1 SNX21 UBXN4 LEPROT SESTD1 SPAST ZNF418 NHLRC2 LPAR6 PLCL1 CCDC39 GAB1 CDC50B BMPR1A JMY CLIP4 TTC28 VPS36 ZNF33A PLCD4 CYP2A7 SGMS1
IL11RA GSTA4 SAMD5 TSSK4 GTF2IRD2B KBTBD7 TTC17 TCF7L2 RP11-212D19.5 PKDCC ARHGEF12 AHNAK SERAC1 PIAS1 PUM1 TEAD1 ECM2 ZNF623 FBXL7 HGSNAT UBN2 RBM33 RAB30 MAN1C1 OVGP1
HDAC4 GULP1 RGL1 IL3RA TIA1 FLRT3 KIF28P ZBTB14 CD302 FSTL1 ALDH3A2 PAXBP1 DCAF17 LMBRD1 ZNF12 NUMBL RAMP1 SGK2 PLAG1 DNAH10OS TTBK2 SLC66A3 KCNT2 CYP2U1 NANOS1
RALGAPA1 ZNF503 ARHGEF10 ATP11B CAMK1D ZNF302 ZBTB34 MASP2 ZSCAN23 VAMP4 PRMT2 ZBED3 CPA1 NAALADL2 MN1 RBM39 CTDSPL FAM135A ARHGAP21 TASOR SESN3 VGLL3 MFAP4 FOXC1 CREBZF
ZSCAN21 RBSN ZCCHC24 SULF2 NSD3 DESI2 ARB2A PSEN1 HCFC2 PIP4K2B PCDHB15 SLC5A9 HMCN1 PCDHB14 RCAN2 LPGAT1 DNAJC27 LRRC8D CUL3 ZBTB44 KIAA0232 IGF1R FGF14 LAMB2 ARL6IP5
QKI TSPAN3 METTL14 MKX HECTD4 ZKSCAN1 C2CD5 INPP4A GALNT1 REV1 STX6 RNF38 ADCY9 KLHDC1 ADD3 PCDHB13 SLC34A3 ALCAM GPBP1 CICP16 RNF139 CPO TTC14 POLI RPS6KA2
RBL2 VPS13B PLSCR4 OCLM COL12A1 TNRC6C IGFBP5 TMOD3 SEPSECS DPP8 RAB33B LGR5 KRIT1 GPRASP1 SLC9D1 SH3YL1 BCLAF3 CGGBP1 WASF3 SOS1 CNOT6L ECRG4 NKTR MKLN1 GTF2IP4
PEX1 RBM12B MARCHF6 NPR3 HELZ ESYT2 RP11-141C7.2 PLEKHM3 USP25 MBTPS1 TOB1 TNKS PLA2R1 FBXL3 RNF13 NEO1 MRPS31P5 SEMA4A KIAA1143 NAA16 OLFML1 SLC30A4 SLC35A5 RASGEF1A PTPRG
